MP_ABNORMAL_MAMMARY_GLAND_DUCT_MORPHOLOGY
Mus musculus, MSigDB 2026.2.Mm, Mammalian Phenotype Ontology

any structural anomaly of the canals that lead from the lobes of the mammary gland to the tip of the nipple and are responsible for carrying milk toward the nipple in a lactating female

Exact source: MP:0009503

Members (62):
Lif Ahr Brca1 Net1 Neat1 Brca2 Cbl Tnfaip3 Csf1 Cav1 Itga2 Phb1 Hras Olfm1 Slc30a2 Edar Igfbp7 Bcl2l11 Dgat1 Fancl Cuzd1 Ddr1 Stat5a Gpat4 Foxa1
Gsn Cited1 Becn1 Mir31 Areg Robo1 Hprt1 Cebpd B4galt1 Gal Gt(ROSA)26Sor Cebpb Mtdh Med1 Mfge8 Rln1 Adam17 Erbb3 Lep Esr1 Slit2 Cdh3 Pgr Kdm5b Prl
Etv4 Frmd3 Fgf10 Kiss1r Nme1 Tgfb1i1 Sirt1 Ttc9 Id2 Rb1 Ncoa3 Akt1
